microRNA set: hexose biosynthetic process (GO:0019319)
Species: Mus musculus
Database: miEAA, GO Annotations indirect mature

microRNAs (9):
- mmu-miR-467f
- mmu-miR-3081-3p
- mmu-miR-669c-3p
- mmu-miR-9-5p
- mmu-miR-466q
- mmu-miR-466f-3p
- mmu-miR-466l-3p
- mmu-miR-3104-3p
- mmu-miR-340-5p
